Organism: Homo sapiens
Source: CellMarker 2.0
Tissue: Fetal umbilical cord
Condition: normal

Marker genes (1):
- CD44 (CD44 molecule (IN blood group)): experiment (PMID 31827076)

Cell type: Stem cell, Fetal umbilical cord
Cell Ontology: CL:0000034
Papers: LncRNA ODIR1 inhibits osteogenic differentiation of hUC-MSCs through the FBXO25/H2BK120ub/H3K4me3/OSX axis. Cell death & disease 2019 (PMID 31827076)
